# Abnormal Retina Vasculature Morphology MP:0002792

Organism: Mus musculus
Source: Enrichr library MGI Mammalian Phenotype Level 4 2024
Set type: genes associated with a phenotype
Resource: http://www.informatics.jax.org/

Genes (203):
Abitram, Adgrf1, Adsl, Alas1, Aldh1l1, Amt, Angpt2, Aoc1, Arf3, Arhgef15, Atoh7, Atp10a, Atp5mc2, Atp6v1h, Bbs4, Bcl2, Bcorl1, Bltp1, Ca14, Cant1, Capza1, Cbs, Ccbe1, Ccdc88a, Cd320,
Cdk5rap3, Cdnf, Cep43, Cfh, Clic4, Cmpk1, Cnga1, Col18a1, Col28a1, Col4a1, Copb2, Crb1, Csk, Csnk1g2, Cstf3, Cth, CYP4F11, Cyp7a1, Cyria, Cyth4, Dbnl, Dcbld2, Ddit4, Dhx40, Dnai2,
Dnajb11, Dnd1, Dusp8, Rho, Egfl7, Eif4g1, Elovl5, Eogt, Ephx2, Esm1, Etfb, Fah, Fam135a, Fam161a, Fam162a, Fbp2, Fgd5, Fgf9, Fkrp, Fmc1, Fndc3a, Ftsj1, Fzd4, Galk2, Gdf2,
Gdi2, Gfpt2, Glyr1, Gmps, Gnat2, Gnb1l, Gpaa1, Gtpbp2, Gsr, Hcar1, Hnf4a, Hook2, Icam1, Idua, Ifi204, Ifi27, Igfbp3, Il18, INS, Itgb2, Jcad, Jmjd6, Katnal1, Elk3, Kirrel1,
Klk5, Lactb, Lama1, Large1, Large2, Lef1, Lep, Lfng, Lif, Lpcat1, Lpp, Lrp5, Mapt, Mertk, Mfsd8, Mipol1, Mov10, Mpdz, Myo10, Nbas, Ncald, Ndp, Nmnat1, Nosip, Notch1,
Notch4, Nr2e1, Nrarp, Nrp1, Ntn4, Nub1, Ostf1, Paox, Pax2, Pcsk1, Pde6b, Pdgfb, Pdgfrb, Pdhx, Per2, Phlpp1, Pigq, Pik3ca, Pkig, Plac8, Plekha5, Pparg, Ppfia2, Prkab1, Prom1,
Prph2, Rabgap1, Rasa1, Rbpj, Rcn1, Rhob, Rhoj, Ror2, Rp1, Rpgr, Rras2, Scg5, Sdc2, Sema3e, Septin2, Serpinf1, Slc20a2, Slc22a7, Slc25a1, Slc25a24, Slc27a3, Slc44a3, Slc4a3, Slc4a7, Smoc1,
Sox4, Spryd3, Sptan1, Stx5a, Taok1, Tbx3, Tdp1, Tgds, Thbs4, Thnsl2, Thop1, Thtpa, Tmeff2, Tonsl, Tph2, Trp53, Tspan12, Tub, Tulp1, Ubr7, Uchl3, Vegfa, Vldlr, Vstm4, Vwa8,
Wsb2, Zbtb24, Zdhhc5
